Set: SARS-CoV-1 Infection R-HSA-9678108
Species: Homo sapiens
Database: Enrichr library Reactome 2022
Set type: genes taking part in a curated pathway
Resource: https://reactome.org/download-data

Genes (52):
- ST6GALNAC2 (ST6 N-acetylgalactosaminide alpha-2,6-sialyltransferase 2)
- UVRAG (UV radiation resistance associated)
- PARP14 (poly(ADP-ribose) polymerase family member 14)
- RPS27A (ribosomal protein S27a)
- ST6GALNAC4 (ST6 N-acetylgalactosaminide alpha-2,6-sialyltransferase 4)
- PARP4 (poly(ADP-ribose) polymerase family member 4)
- UBE2I (ubiquitin conjugating enzyme E2 I)
- PARP10 (poly(ADP-ribose) polymerase family member 10)
- RB1 (RB transcriptional corepressor 1)
- PARP9 (poly(ADP-ribose) polymerase family member 9)
- PIK3R4 (phosphoinositide-3-kinase regulatory subunit 4)
- PARP8 (poly(ADP-ribose) polymerase family member 8)
- BECN1 (beclin 1)
- CHMP2A (charged multivesicular body protein 2A)
- GALNT1 (polypeptide N-acetylgalactosaminyltransferase 1)
- VCP (valosin containing protein)
- ZCRB1 (zinc finger CCHC-type and RNA binding motif containing 1)
- ST3GAL1 (ST3 beta-galactoside alpha-2,3-sialyltransferase 1)
- CANX (calnexin)
- CHMP4B (charged multivesicular body protein 4B)
- UBC (ubiquitin C)
- MOGAT1 (monoacylglycerol O-acyltransferase 1)
- CAV1 (caveolin 1)
- UBB (ubiquitin B)
- ACE2 (angiotensin converting enzyme 2)
- DDX5 (DEAD-box helicase 5)
- CHMP7 (charged multivesicular body protein 7)
- GSK3B (glycogen synthase kinase 3 beta)
- PALS1 (protein associated with LIN7 1, MAGUK p55 family member)
- ST6GALNAC3 (ST6 N-acetylgalactosaminide alpha-2,6-sialyltransferase 3)
- VHL (von Hippel-Lindau tumor suppressor)
- ST3GAL2 (ST3 beta-galactoside alpha-2,3-sialyltransferase 2)
- PIK3C3 (phosphatidylinositol 3-kinase catalytic subunit type 3)
- CHMP2B (charged multivesicular body protein 2B)
- GSK3A (glycogen synthase kinase 3 alpha)
- TMPRSS2 (transmembrane serine protease 2)
- HOXC13 (homeobox C13)
- UBA52 (ubiquitin A-52 residue ribosomal protein fusion product 1)
- MAP1LC3B (microtubule associated protein 1 light chain 3 beta)
- RNF103-CHMP3 (RNF103-CHMP3 readthrough)
- PARP16 (poly(ADP-ribose) polymerase family member 16)
- CTSL (cathepsin L)
- CHMP4C (charged multivesicular body protein 4C)
- PRKCSH (PRKCSH beta subunit of glucosidase II)
- SUMO1 (small ubiquitin like modifier 1)
- ST3GAL3 (ST3 beta-galactoside alpha-2,3-sialyltransferase 3)
- PARP6 (poly(ADP-ribose) polymerase family member 6)
- ST3GAL4 (ST3 beta-galactoside alpha-2,3-sialyltransferase 4)
- MOGS (mannosyl-oligosaccharide glucosidase)
- GANAB (glucosidase II alpha subunit)
- ST6GAL1 (ST6 beta-galactoside alpha-2,6-sialyltransferase 1)
- CHMP6 (charged multivesicular body protein 6)
